SPPL2A
Homo sapiens, miEAA, NPInter mature

microRNAs (53):
- hsa-miR-507
- hsa-miR-466
- hsa-miR-23a-3p
- hsa-miR-499a-3p
- hsa-miR-514a-3p
- hsa-miR-6766-3p
- hsa-miR-500b-5p
- hsa-miR-32-3p
- hsa-miR-548t-5p
- hsa-miR-450b-3p
- hsa-miR-548n
- hsa-miR-23b-3p
- hsa-miR-616-3p
- hsa-miR-224-3p
- hsa-miR-374b-3p
- hsa-miR-19b-1-5p
- hsa-miR-129-2-3p
- hsa-miR-130a-3p
- hsa-miR-30e-3p
- hsa-miR-19b-2-5p
- hsa-miR-3074-3p
- hsa-miR-30a-3p
- hsa-miR-557
- hsa-miR-19a-3p
- hsa-miR-362-5p
- hsa-miR-4782-3p
- hsa-miR-551b-3p
- hsa-miR-548i
- hsa-miR-1264
- hsa-miR-3145-3p
- hsa-miR-383-5p
- hsa-miR-508-3p
- hsa-miR-219a-1-3p
- hsa-miR-1197
- hsa-miR-548c-3p
- hsa-miR-514b-3p
- hsa-miR-323a-3p
- hsa-miR-381-3p
- hsa-miR-1202
- hsa-miR-548u
- hsa-miR-425-3p
- hsa-miR-7-2-3p
- hsa-miR-568
- hsa-miR-4330
- hsa-miR-144-3p
- hsa-miR-300
- hsa-miR-130b-3p
- hsa-miR-2276-3p
- hsa-miR-30d-3p
- hsa-miR-205-3p
- hsa-miR-138-2-3p
- hsa-miR-10b-3p
- hsa-miR-10a-3p
